GO0035307 positive regulation of protein dephosphorylation
Homo sapiens, miEAA, miRWalk GO mature

microRNAs (25):
- hsa-let-7b-5p
- hsa-let-7d-5p
- hsa-let-7f-5p
- hsa-miR-1-3p
- hsa-miR-16-5p
- hsa-miR-17-5p
- hsa-miR-186-5p
- hsa-miR-191-5p
- hsa-miR-192-5p
- hsa-miR-20a-5p
- hsa-miR-21-5p
- hsa-miR-215-5p
- hsa-miR-24-3p
- hsa-miR-30a-5p
- hsa-miR-30c-5p
- hsa-miR-32-5p
- hsa-miR-326
- hsa-miR-335-5p
- hsa-miR-484
- hsa-miR-590-3p
- hsa-miR-615-3p
- hsa-miR-633
- hsa-miR-744-5p
- hsa-miR-877-3p
- hsa-miR-92a-3p
